Organism: Sus scrofa
Source: Gene Ontology annotations
Aspect: biological process
Evidence codes: IEA electronic annotation

Genes annotated directly (1):
- CNGA2 (cyclic nucleotide gated channel subunit alpha 2): involved in, IEA

Further genes annotated to more specific terms (1):
KDR

GO term: response to hydrogen sulfide
Any process that results in a change in state or activity of a cell or an organism (in terms of movement, secretion, enzyme production, gene expression, etc.) as a result of a hydrogen sulfide stimulus.
Identifier: GO:1904880
Synonyms: response to dihydridosulfur; response to sulfane
Parent terms: is a response to chemical
Child terms with annotated genes: cellular response to hydrogen sulfide (1)
